Set: histone H3 acetyltransferase activity
Species: Homo sapiens
Database: Harmonizome dataset GO Molecular Function Annotations 2025
Link: http://amigo.geneontology.org/amigo/term/GO:0010484
Set type: molecular function
Association: gene-molecular function associations from curated gene annotations
Measurement: association by literature curation

Genes (16):
MCM3AP, KAT2B, JADE2, MEAF6, EP300, KAT7, KAT6B, CREBBP, ING4, BRD1, BRPF3, JADE1, KAT2A, GTF3C4, KAT6A, BRCA2
